Neural
Homo sapiens, miEAA, TransmiR Tissues precursor

microRNAs (1409):
hsa-let-7a-1, hsa-let-7a-2, hsa-let-7a-3, hsa-let-7b, hsa-let-7c, hsa-let-7d, hsa-let-7e, hsa-let-7f-1, hsa-let-7f-2, hsa-let-7g, hsa-let-7i, hsa-mir-1-1, hsa-mir-1-2, hsa-mir-100, hsa-mir-101-1, hsa-mir-101-2, hsa-mir-10392, hsa-mir-10393, hsa-mir-10394, hsa-mir-10395, hsa-mir-10396a, hsa-mir-10397, hsa-mir-10398, hsa-mir-10399, hsa-mir-103a-1,
hsa-mir-103a-2, hsa-mir-10400, hsa-mir-105-1, hsa-mir-105-2, hsa-mir-10522, hsa-mir-10523, hsa-mir-10525, hsa-mir-10526, hsa-mir-10527, hsa-mir-106a, hsa-mir-106b, hsa-mir-107, hsa-mir-10a, hsa-mir-10b, hsa-mir-11181, hsa-mir-11399, hsa-mir-11401, hsa-mir-1178, hsa-mir-1179, hsa-mir-1180, hsa-mir-1181, hsa-mir-1182, hsa-mir-1183, hsa-mir-1184-1, hsa-mir-1184-2,
hsa-mir-1184-3, hsa-mir-1199, hsa-mir-1200, hsa-mir-1204, hsa-mir-1205, hsa-mir-1206, hsa-mir-1207, hsa-mir-1208, hsa-mir-12114, hsa-mir-12115, hsa-mir-12116, hsa-mir-12117, hsa-mir-12118, hsa-mir-12119, hsa-mir-12121, hsa-mir-12122, hsa-mir-12123, hsa-mir-12124, hsa-mir-12125, hsa-mir-12126, hsa-mir-12127, hsa-mir-12128, hsa-mir-12129, hsa-mir-12130, hsa-mir-12131,
hsa-mir-12132, hsa-mir-12133, hsa-mir-12135, hsa-mir-12136, hsa-mir-1224, hsa-mir-1225, hsa-mir-1226, hsa-mir-1227, hsa-mir-1228, hsa-mir-1229, hsa-mir-1231, hsa-mir-1233-1, hsa-mir-1233-2, hsa-mir-1234, hsa-mir-1236, hsa-mir-1237, hsa-mir-1238, hsa-mir-124-1, hsa-mir-124-2, hsa-mir-124-3, hsa-mir-1243, hsa-mir-1244-1, hsa-mir-1244-2, hsa-mir-1244-3, hsa-mir-1245a,
hsa-mir-1245b, hsa-mir-1247, hsa-mir-1248, hsa-mir-1249, hsa-mir-1252, hsa-mir-1253, hsa-mir-1255a, hsa-mir-1255b-2, hsa-mir-1256, hsa-mir-125a, hsa-mir-125b-1, hsa-mir-125b-2, hsa-mir-126, hsa-mir-1260b, hsa-mir-1262, hsa-mir-1264, hsa-mir-1266, hsa-mir-1267, hsa-mir-1268b, hsa-mir-1269b, hsa-mir-1270, hsa-mir-1271, hsa-mir-1272, hsa-mir-1273c, hsa-mir-1273h,
hsa-mir-1276, hsa-mir-1277, hsa-mir-1278, hsa-mir-128-1, hsa-mir-128-2, hsa-mir-1281, hsa-mir-1282, hsa-mir-1284, hsa-mir-1285-1, hsa-mir-1285-2, hsa-mir-1286, hsa-mir-1287, hsa-mir-1288, hsa-mir-1289-1, hsa-mir-129-1, hsa-mir-129-2, hsa-mir-1290, hsa-mir-1291, hsa-mir-1292, hsa-mir-1293, hsa-mir-1294, hsa-mir-1296, hsa-mir-1297, hsa-mir-1298, hsa-mir-1301,
hsa-mir-1302-10, hsa-mir-1302-11, hsa-mir-1302-2, hsa-mir-1302-3, hsa-mir-1302-4, hsa-mir-1302-5, hsa-mir-1302-7, hsa-mir-1302-9, hsa-mir-1303, hsa-mir-1304, hsa-mir-1305, hsa-mir-1306, hsa-mir-1307, hsa-mir-130a, hsa-mir-130b, hsa-mir-132, hsa-mir-1322, hsa-mir-133a-1, hsa-mir-133a-2, hsa-mir-133b, hsa-mir-1343, hsa-mir-135a-1, hsa-mir-135b, hsa-mir-137, hsa-mir-138-1,
hsa-mir-139, hsa-mir-140, hsa-mir-141, hsa-mir-142, hsa-mir-143, hsa-mir-145, hsa-mir-1469, hsa-mir-146a, hsa-mir-146b, hsa-mir-1470, hsa-mir-147b, hsa-mir-148a, hsa-mir-148b, hsa-mir-149, hsa-mir-150, hsa-mir-151a, hsa-mir-152, hsa-mir-153-1, hsa-mir-153-2, hsa-mir-1537, hsa-mir-1538, hsa-mir-1539, hsa-mir-155, hsa-mir-15a, hsa-mir-15b,
hsa-mir-16-1, hsa-mir-16-2, hsa-mir-17, hsa-mir-181a-1, hsa-mir-181a-2, hsa-mir-181b-1, hsa-mir-181b-2, hsa-mir-181c, hsa-mir-181d, hsa-mir-1825, hsa-mir-1827, hsa-mir-184, hsa-mir-1843, hsa-mir-185, hsa-mir-186, hsa-mir-187, hsa-mir-188, hsa-mir-18a, hsa-mir-18b, hsa-mir-1908, hsa-mir-1909, hsa-mir-190a, hsa-mir-191, hsa-mir-1910, hsa-mir-1911,
hsa-mir-1912, hsa-mir-1913, hsa-mir-1914, hsa-mir-1915, hsa-mir-192, hsa-mir-193a, hsa-mir-193b, hsa-mir-194-2, hsa-mir-195, hsa-mir-196a-1, hsa-mir-196a-2, hsa-mir-196b, hsa-mir-197, hsa-mir-1972-1, hsa-mir-1972-2, hsa-mir-1976, hsa-mir-198, hsa-mir-199a-1, hsa-mir-199a-2, hsa-mir-199b, hsa-mir-19a, hsa-mir-19b-1, hsa-mir-19b-2, hsa-mir-200c, hsa-mir-202,
hsa-mir-204, hsa-mir-206, hsa-mir-20a, hsa-mir-20b, hsa-mir-21, hsa-mir-210, hsa-mir-211, hsa-mir-2110, hsa-mir-2116, hsa-mir-2117, hsa-mir-212, hsa-mir-214, hsa-mir-216a, hsa-mir-218-1, hsa-mir-218-2, hsa-mir-219a-1, hsa-mir-219a-2, hsa-mir-219b, hsa-mir-22, hsa-mir-221, hsa-mir-222, hsa-mir-2276, hsa-mir-2277, hsa-mir-2278, hsa-mir-2355,
hsa-mir-23a, hsa-mir-23b, hsa-mir-23c, hsa-mir-24-1, hsa-mir-24-2, hsa-mir-2467, hsa-mir-25, hsa-mir-2681, hsa-mir-2682, hsa-mir-26a-1, hsa-mir-26a-2, hsa-mir-26b, hsa-mir-27a, hsa-mir-27b, hsa-mir-28, hsa-mir-2861, hsa-mir-2909, hsa-mir-296, hsa-mir-298, hsa-mir-29b-2, hsa-mir-29c, hsa-mir-301a, hsa-mir-301b, hsa-mir-3064, hsa-mir-3065,
hsa-mir-3074, hsa-mir-3085, hsa-mir-30a, hsa-mir-30b, hsa-mir-30c-1, hsa-mir-30c-2, hsa-mir-30d, hsa-mir-30e, hsa-mir-3115, hsa-mir-3116-1, hsa-mir-3116-2, hsa-mir-3117, hsa-mir-3120, hsa-mir-3121, hsa-mir-3122, hsa-mir-3124, hsa-mir-3125, hsa-mir-3126, hsa-mir-3127, hsa-mir-3128, hsa-mir-3129, hsa-mir-3130-1, hsa-mir-3130-2, hsa-mir-3131, hsa-mir-3132,
hsa-mir-3133, hsa-mir-3134, hsa-mir-3135a, hsa-mir-3136, hsa-mir-3137, hsa-mir-3138, hsa-mir-3139, hsa-mir-3140, hsa-mir-3141, hsa-mir-3142, hsa-mir-3143, hsa-mir-3144, hsa-mir-3145, hsa-mir-3146, hsa-mir-3148, hsa-mir-3150a, hsa-mir-3150b, hsa-mir-3151, hsa-mir-3152, hsa-mir-3153, hsa-mir-3154, hsa-mir-3155a, hsa-mir-3155b, hsa-mir-3156-1, hsa-mir-3156-2,
hsa-mir-3156-3, hsa-mir-3157, hsa-mir-3158-1, hsa-mir-3158-2, hsa-mir-3159, hsa-mir-3160-1, hsa-mir-3161, hsa-mir-3162, hsa-mir-3163, hsa-mir-3164, hsa-mir-3165, hsa-mir-3166, hsa-mir-3167, hsa-mir-3170, hsa-mir-3171, hsa-mir-3173, hsa-mir-3174, hsa-mir-3175, hsa-mir-3176, hsa-mir-3177, hsa-mir-3178, hsa-mir-3179-1, hsa-mir-3179-2, hsa-mir-3179-3, hsa-mir-3179-4,
hsa-mir-3180-1, hsa-mir-3180-2, hsa-mir-3180-3, hsa-mir-3180-4, hsa-mir-3180-5, hsa-mir-3181, hsa-mir-3182, hsa-mir-3183, hsa-mir-3184, hsa-mir-3185, hsa-mir-3188, hsa-mir-3189, hsa-mir-3190, hsa-mir-3191, hsa-mir-3192, hsa-mir-3193, hsa-mir-3194, hsa-mir-3195, hsa-mir-3196, hsa-mir-3197, hsa-mir-3198-1, hsa-mir-3198-2, hsa-mir-3199-1, hsa-mir-3199-2, hsa-mir-32,
hsa-mir-3200, hsa-mir-3202-1, hsa-mir-320a, hsa-mir-320b-1, hsa-mir-320b-2, hsa-mir-320c-2, hsa-mir-320e, hsa-mir-324, hsa-mir-326, hsa-mir-330, hsa-mir-331, hsa-mir-335, hsa-mir-338, hsa-mir-339, hsa-mir-33a, hsa-mir-33b, hsa-mir-340, hsa-mir-342, hsa-mir-345, hsa-mir-346, hsa-mir-34a, hsa-mir-34b, hsa-mir-34c, hsa-mir-3529, hsa-mir-3605,
hsa-mir-3606, hsa-mir-3609, hsa-mir-361, hsa-mir-3610, hsa-mir-3611, hsa-mir-3613, hsa-mir-3614, hsa-mir-3615, hsa-mir-3618, hsa-mir-3619, hsa-mir-362, hsa-mir-3620, hsa-mir-3621, hsa-mir-3622a, hsa-mir-363, hsa-mir-3646, hsa-mir-3648-2, hsa-mir-3649, hsa-mir-3650, hsa-mir-3651, hsa-mir-3652, hsa-mir-3654, hsa-mir-3655, hsa-mir-3657, hsa-mir-3658,
hsa-mir-3659, hsa-mir-365a, hsa-mir-365b, hsa-mir-3660, hsa-mir-3661, hsa-mir-3662, hsa-mir-3663, hsa-mir-3665, hsa-mir-3666, hsa-mir-3668, hsa-mir-3670-1, hsa-mir-3670-2, hsa-mir-3670-3, hsa-mir-3671, hsa-mir-3674, hsa-mir-3675, hsa-mir-3677, hsa-mir-3678, hsa-mir-3679, hsa-mir-3680-1, hsa-mir-3680-2, hsa-mir-3681, hsa-mir-3682, hsa-mir-3684, hsa-mir-3686,
hsa-mir-3688-2, hsa-mir-3691, hsa-mir-3692, hsa-mir-370, hsa-mir-3714, hsa-mir-374a, hsa-mir-374b, hsa-mir-375, hsa-mir-378a, hsa-mir-378d-2, hsa-mir-378i, hsa-mir-378j, hsa-mir-383, hsa-mir-3907, hsa-mir-3908, hsa-mir-3909, hsa-mir-3912, hsa-mir-3913-1, hsa-mir-3913-2, hsa-mir-3915, hsa-mir-3916, hsa-mir-3917, hsa-mir-3918, hsa-mir-3919, hsa-mir-3921,
hsa-mir-3922, hsa-mir-3925, hsa-mir-3926-1, hsa-mir-3926-2, hsa-mir-3928, hsa-mir-3929, hsa-mir-3934, hsa-mir-3935, hsa-mir-3936, hsa-mir-3938, hsa-mir-3939, hsa-mir-3940, hsa-mir-3941, hsa-mir-3942, hsa-mir-3943, hsa-mir-3944, hsa-mir-3945, hsa-mir-3960, hsa-mir-3972, hsa-mir-3973, hsa-mir-3978, hsa-mir-421, hsa-mir-422a, hsa-mir-423, hsa-mir-424,
hsa-mir-425, hsa-mir-4251, hsa-mir-4254, hsa-mir-4256, hsa-mir-4257, hsa-mir-4258, hsa-mir-4260, hsa-mir-4261, hsa-mir-4263, hsa-mir-4266, hsa-mir-4267, hsa-mir-4270, hsa-mir-4274, hsa-mir-4276, hsa-mir-4279, hsa-mir-4280, hsa-mir-4281, hsa-mir-4284, hsa-mir-4285, hsa-mir-4287, hsa-mir-4289, hsa-mir-4291, hsa-mir-4292, hsa-mir-4293, hsa-mir-4295,
hsa-mir-4296, hsa-mir-4297, hsa-mir-4298, hsa-mir-4299, hsa-mir-4301, hsa-mir-4306, hsa-mir-4307, hsa-mir-4308, hsa-mir-4310, hsa-mir-4312, hsa-mir-4315-1, hsa-mir-4315-2, hsa-mir-4316, hsa-mir-4319, hsa-mir-4320, hsa-mir-4321, hsa-mir-4322, hsa-mir-4323, hsa-mir-4324, hsa-mir-4326, hsa-mir-4329, hsa-mir-4418, hsa-mir-4421, hsa-mir-4422, hsa-mir-4423,
hsa-mir-4424, hsa-mir-4425, hsa-mir-4426, hsa-mir-4428, hsa-mir-4432, hsa-mir-4434, hsa-mir-4435-1, hsa-mir-4435-2, hsa-mir-4436b-1, hsa-mir-4438, hsa-mir-4439, hsa-mir-4440, hsa-mir-4441, hsa-mir-4442, hsa-mir-4443, hsa-mir-4444-1, hsa-mir-4444-2, hsa-mir-4447, hsa-mir-4448, hsa-mir-4449, hsa-mir-4450, hsa-mir-4451, hsa-mir-4452, hsa-mir-4453, hsa-mir-4455,
hsa-mir-4458, hsa-mir-4460, hsa-mir-4462, hsa-mir-4463, hsa-mir-4466, hsa-mir-4467, hsa-mir-4469, hsa-mir-4470, hsa-mir-4471, hsa-mir-4472-2, hsa-mir-4473, hsa-mir-4474, hsa-mir-4476, hsa-mir-4477a, hsa-mir-4477b, hsa-mir-4478, hsa-mir-4479, hsa-mir-448, hsa-mir-4480, hsa-mir-4481, hsa-mir-4482, hsa-mir-4483, hsa-mir-4485, hsa-mir-4486, hsa-mir-4487,
hsa-mir-4488, hsa-mir-4489, hsa-mir-4490, hsa-mir-4491, hsa-mir-4492, hsa-mir-4495, hsa-mir-4498, hsa-mir-4499, hsa-mir-449a, hsa-mir-449b, hsa-mir-449c, hsa-mir-4500, hsa-mir-4501, hsa-mir-4502, hsa-mir-4503, hsa-mir-4504, hsa-mir-4505, hsa-mir-4506, hsa-mir-4508, hsa-mir-450a-1, hsa-mir-450a-2, hsa-mir-450b, hsa-mir-4511, hsa-mir-4512, hsa-mir-4513,
hsa-mir-4514, hsa-mir-4515, hsa-mir-4516, hsa-mir-4517, hsa-mir-4518, hsa-mir-4519, hsa-mir-4520-2, hsa-mir-4521, hsa-mir-4522, hsa-mir-4523, hsa-mir-4524a, hsa-mir-4525, hsa-mir-4526, hsa-mir-4527, hsa-mir-4528, hsa-mir-4529, hsa-mir-4530, hsa-mir-4531, hsa-mir-4534, hsa-mir-4535, hsa-mir-4536-1, hsa-mir-4536-2, hsa-mir-454, hsa-mir-4540, hsa-mir-455,
hsa-mir-4632, hsa-mir-4633, hsa-mir-4634, hsa-mir-4635, hsa-mir-4636, hsa-mir-4637, hsa-mir-4638, hsa-mir-4639, hsa-mir-4640, hsa-mir-4641, hsa-mir-4642, hsa-mir-4644, hsa-mir-4645, hsa-mir-4646, hsa-mir-4647, hsa-mir-4648, hsa-mir-4649, hsa-mir-4650-1, hsa-mir-4650-2, hsa-mir-4651, hsa-mir-4652, hsa-mir-4653, hsa-mir-4654, hsa-mir-4655, hsa-mir-4656,
hsa-mir-4657, hsa-mir-4658, hsa-mir-4659a, hsa-mir-466, hsa-mir-4660, hsa-mir-4662b, hsa-mir-4663, hsa-mir-4664, hsa-mir-4665, hsa-mir-4666a, hsa-mir-4666b, hsa-mir-4667, hsa-mir-4668, hsa-mir-4669, hsa-mir-4670, hsa-mir-4671, hsa-mir-4672, hsa-mir-4673, hsa-mir-4674, hsa-mir-4676, hsa-mir-4677, hsa-mir-4678, hsa-mir-4680, hsa-mir-4681, hsa-mir-4683,
hsa-mir-4684, hsa-mir-4685, hsa-mir-4686, hsa-mir-4687, hsa-mir-4688, hsa-mir-4690, hsa-mir-4691, hsa-mir-4695, hsa-mir-4698, hsa-mir-4700, hsa-mir-4701, hsa-mir-4703, hsa-mir-4705, hsa-mir-4706, hsa-mir-4707, hsa-mir-4708, hsa-mir-4709, hsa-mir-4710, hsa-mir-4712, hsa-mir-4714, hsa-mir-4715, hsa-mir-4716, hsa-mir-4720, hsa-mir-4721, hsa-mir-4722,
hsa-mir-4723, hsa-mir-4724, hsa-mir-4725, hsa-mir-4726, hsa-mir-4727, hsa-mir-4728, hsa-mir-4729, hsa-mir-4730, hsa-mir-4731, hsa-mir-4733, hsa-mir-4734, hsa-mir-4735, hsa-mir-4736, hsa-mir-4738, hsa-mir-4739, hsa-mir-4740, hsa-mir-4741, hsa-mir-4742, hsa-mir-4743, hsa-mir-4744, hsa-mir-4745, hsa-mir-4746, hsa-mir-4747, hsa-mir-4748, hsa-mir-4749,
hsa-mir-4750, hsa-mir-4751, hsa-mir-4753, hsa-mir-4754, hsa-mir-4755, hsa-mir-4756, hsa-mir-4757, hsa-mir-4758, hsa-mir-4760, hsa-mir-4761, hsa-mir-4762, hsa-mir-4763, hsa-mir-4764, hsa-mir-4765, hsa-mir-4766, hsa-mir-4767, hsa-mir-4768, hsa-mir-4769, hsa-mir-4770, hsa-mir-4771-1, hsa-mir-4771-2, hsa-mir-4773-1, hsa-mir-4774, hsa-mir-4775, hsa-mir-4777,
hsa-mir-4779, hsa-mir-4781, hsa-mir-4782, hsa-mir-4783, hsa-mir-4784, hsa-mir-4785, hsa-mir-4786, hsa-mir-4787, hsa-mir-4793, hsa-mir-4794, hsa-mir-4795, hsa-mir-4796, hsa-mir-4797, hsa-mir-4798, hsa-mir-4799, hsa-mir-4800, hsa-mir-4801, hsa-mir-4802, hsa-mir-4803, hsa-mir-4804, hsa-mir-483, hsa-mir-484, hsa-mir-486-1, hsa-mir-486-2, hsa-mir-491,
hsa-mir-492, hsa-mir-497, hsa-mir-4999, hsa-mir-499a, hsa-mir-5000, hsa-mir-5001, hsa-mir-5003, hsa-mir-5004, hsa-mir-5006, hsa-mir-5009, hsa-mir-500a, hsa-mir-500b, hsa-mir-501, hsa-mir-5010, hsa-mir-502, hsa-mir-503, hsa-mir-504, hsa-mir-5047, hsa-mir-505, hsa-mir-5087, hsa-mir-5088, hsa-mir-5089, hsa-mir-5090, hsa-mir-5091, hsa-mir-5092,
hsa-mir-5093, hsa-mir-5094, hsa-mir-511, hsa-mir-516b-2, hsa-mir-517a, hsa-mir-5186, hsa-mir-5187, hsa-mir-5188, hsa-mir-5189, hsa-mir-518c, hsa-mir-5190, hsa-mir-5191, hsa-mir-5192, hsa-mir-5193, hsa-mir-5196, hsa-mir-5197, hsa-mir-519d, hsa-mir-520c, hsa-mir-520g, hsa-mir-521-1, hsa-mir-522, hsa-mir-524, hsa-mir-532, hsa-mir-542, hsa-mir-544b,
hsa-mir-545, hsa-mir-548a-3, hsa-mir-548aa-2, hsa-mir-548ac, hsa-mir-548ag-2, hsa-mir-548ah, hsa-mir-548aj-1, hsa-mir-548ak, hsa-mir-548al, hsa-mir-548am, hsa-mir-548an, hsa-mir-548ao, hsa-mir-548aq, hsa-mir-548ar, hsa-mir-548as, hsa-mir-548at, hsa-mir-548au, hsa-mir-548aw, hsa-mir-548ax, hsa-mir-548ay, hsa-mir-548b, hsa-mir-548bb, hsa-mir-548c, hsa-mir-548d-1, hsa-mir-548d-2,
hsa-mir-548e, hsa-mir-548f-1, hsa-mir-548f-3, hsa-mir-548f-5, hsa-mir-548g, hsa-mir-548h-1, hsa-mir-548h-3, hsa-mir-548h-5, hsa-mir-548j, hsa-mir-548k, hsa-mir-548l, hsa-mir-548m, hsa-mir-548n, hsa-mir-548o-2, hsa-mir-548p, hsa-mir-548q, hsa-mir-548s, hsa-mir-548t, hsa-mir-548u, hsa-mir-548v, hsa-mir-548x-2, hsa-mir-548z, hsa-mir-549a, hsa-mir-550a-1, hsa-mir-550a-2,
hsa-mir-550a-3, hsa-mir-551a, hsa-mir-551b, hsa-mir-553, hsa-mir-554, hsa-mir-555, hsa-mir-556, hsa-mir-5571, hsa-mir-5572, hsa-mir-5579, hsa-mir-558, hsa-mir-5580, hsa-mir-5581, hsa-mir-5582, hsa-mir-5583-2, hsa-mir-5584, hsa-mir-5585, hsa-mir-5586, hsa-mir-5587, hsa-mir-5588, hsa-mir-559, hsa-mir-5590, hsa-mir-5591, hsa-mir-561, hsa-mir-562,
hsa-mir-564, hsa-mir-567, hsa-mir-568, hsa-mir-5680, hsa-mir-5682, hsa-mir-5684, hsa-mir-5687, hsa-mir-5688, hsa-mir-5689, hsa-mir-569, hsa-mir-5690, hsa-mir-5691, hsa-mir-5692a-2, hsa-mir-5692c-2, hsa-mir-5695, hsa-mir-5696, hsa-mir-5697, hsa-mir-5698, hsa-mir-5699, hsa-mir-570, hsa-mir-5700, hsa-mir-5702, hsa-mir-5703, hsa-mir-5704, hsa-mir-5706,
hsa-mir-5707, hsa-mir-5708, hsa-mir-571, hsa-mir-574, hsa-mir-575, hsa-mir-576, hsa-mir-577, hsa-mir-578, hsa-mir-5787, hsa-mir-579, hsa-mir-580, hsa-mir-581, hsa-mir-582, hsa-mir-583, hsa-mir-584, hsa-mir-585, hsa-mir-586, hsa-mir-587, hsa-mir-588, hsa-mir-589, hsa-mir-590, hsa-mir-591, hsa-mir-592, hsa-mir-593, hsa-mir-595,
hsa-mir-597, hsa-mir-598, hsa-mir-600, hsa-mir-601, hsa-mir-603, hsa-mir-604, hsa-mir-605, hsa-mir-606, hsa-mir-6068, hsa-mir-6069, hsa-mir-607, hsa-mir-6070, hsa-mir-6071, hsa-mir-6073, hsa-mir-6075, hsa-mir-6077, hsa-mir-6078, hsa-mir-6079, hsa-mir-608, hsa-mir-6080, hsa-mir-6081, hsa-mir-6082, hsa-mir-6084, hsa-mir-609, hsa-mir-6090,
hsa-mir-610, hsa-mir-611, hsa-mir-612, hsa-mir-6124, hsa-mir-6125, hsa-mir-6127, hsa-mir-6129, hsa-mir-613, hsa-mir-6132, hsa-mir-6133, hsa-mir-614, hsa-mir-615, hsa-mir-616, hsa-mir-6165, hsa-mir-617, hsa-mir-618, hsa-mir-619, hsa-mir-620, hsa-mir-621, hsa-mir-623, hsa-mir-624, hsa-mir-625, hsa-mir-626, hsa-mir-627, hsa-mir-628,
hsa-mir-629, hsa-mir-630, hsa-mir-632, hsa-mir-634, hsa-mir-635, hsa-mir-636, hsa-mir-637, hsa-mir-638, hsa-mir-639, hsa-mir-640, hsa-mir-641, hsa-mir-642b, hsa-mir-643, hsa-mir-644a, hsa-mir-646, hsa-mir-647, hsa-mir-648, hsa-mir-649, hsa-mir-6499, hsa-mir-6500, hsa-mir-6501, hsa-mir-6502, hsa-mir-6504, hsa-mir-6505, hsa-mir-6506,
hsa-mir-6508, hsa-mir-6509, hsa-mir-6510, hsa-mir-6511a-1, hsa-mir-6511a-2, hsa-mir-6511a-3, hsa-mir-6511a-4, hsa-mir-6511b-1, hsa-mir-6511b-2, hsa-mir-6512, hsa-mir-6513, hsa-mir-6514, hsa-mir-6515, hsa-mir-6516, hsa-mir-652, hsa-mir-6529, hsa-mir-657, hsa-mir-658, hsa-mir-659, hsa-mir-660, hsa-mir-661, hsa-mir-663a, hsa-mir-664a, hsa-mir-664b, hsa-mir-670,
hsa-mir-671, hsa-mir-6715a, hsa-mir-6716, hsa-mir-6717, hsa-mir-6719, hsa-mir-6721, hsa-mir-6726, hsa-mir-6727, hsa-mir-6728, hsa-mir-6729, hsa-mir-6730, hsa-mir-6731, hsa-mir-6732, hsa-mir-6733, hsa-mir-6734, hsa-mir-6735, hsa-mir-6736, hsa-mir-6737, hsa-mir-6738, hsa-mir-6739, hsa-mir-6740, hsa-mir-6741, hsa-mir-6742, hsa-mir-6743, hsa-mir-6745,
hsa-mir-6746, hsa-mir-6747, hsa-mir-6748, hsa-mir-6749, hsa-mir-675, hsa-mir-6750, hsa-mir-6751, hsa-mir-6752, hsa-mir-6753, hsa-mir-6754, hsa-mir-6755, hsa-mir-6756, hsa-mir-6757, hsa-mir-6758, hsa-mir-6759, hsa-mir-676, hsa-mir-6760, hsa-mir-6761, hsa-mir-6762, hsa-mir-6763, hsa-mir-6764, hsa-mir-6765, hsa-mir-6766, hsa-mir-6767, hsa-mir-6768,
hsa-mir-6769a, hsa-mir-6769b, hsa-mir-6770-1, hsa-mir-6770-2, hsa-mir-6770-3, hsa-mir-6771, hsa-mir-6772, hsa-mir-6773, hsa-mir-6774, hsa-mir-6775, hsa-mir-6776, hsa-mir-6777, hsa-mir-6778, hsa-mir-6779, hsa-mir-6780a, hsa-mir-6780b, hsa-mir-6781, hsa-mir-6782, hsa-mir-6783, hsa-mir-6784, hsa-mir-6785, hsa-mir-6786, hsa-mir-6787, hsa-mir-6789, hsa-mir-6790,
hsa-mir-6791, hsa-mir-6792, hsa-mir-6793, hsa-mir-6794, hsa-mir-6795, hsa-mir-6796, hsa-mir-6797, hsa-mir-6798, hsa-mir-6799, hsa-mir-6800, hsa-mir-6801, hsa-mir-6802, hsa-mir-6803, hsa-mir-6804, hsa-mir-6805, hsa-mir-6806, hsa-mir-6807, hsa-mir-6808, hsa-mir-6809, hsa-mir-6810, hsa-mir-6811, hsa-mir-6812, hsa-mir-6813, hsa-mir-6814, hsa-mir-6815,
hsa-mir-6816, hsa-mir-6817, hsa-mir-6818, hsa-mir-6819, hsa-mir-6820, hsa-mir-6821, hsa-mir-6822, hsa-mir-6823, hsa-mir-6824, hsa-mir-6825, hsa-mir-6826, hsa-mir-6827, hsa-mir-6828, hsa-mir-6829, hsa-mir-6831, hsa-mir-6832, hsa-mir-6833, hsa-mir-6834, hsa-mir-6835, hsa-mir-6836, hsa-mir-6837, hsa-mir-6838, hsa-mir-6839, hsa-mir-6840, hsa-mir-6841,
hsa-mir-6842, hsa-mir-6843, hsa-mir-6844, hsa-mir-6845, hsa-mir-6847, hsa-mir-6848, hsa-mir-6849, hsa-mir-6850, hsa-mir-6851, hsa-mir-6852, hsa-mir-6853, hsa-mir-6854, hsa-mir-6855, hsa-mir-6856, hsa-mir-6857, hsa-mir-6858, hsa-mir-6859-1, hsa-mir-6859-3, hsa-mir-6860, hsa-mir-6861, hsa-mir-6862-1, hsa-mir-6862-2, hsa-mir-6863, hsa-mir-6864, hsa-mir-6865,
hsa-mir-6866, hsa-mir-6867, hsa-mir-6868, hsa-mir-6869, hsa-mir-6870, hsa-mir-6871, hsa-mir-6872, hsa-mir-6873, hsa-mir-6874, hsa-mir-6875, hsa-mir-6876, hsa-mir-6877, hsa-mir-6878, hsa-mir-6879, hsa-mir-6880, hsa-mir-6881, hsa-mir-6882, hsa-mir-6883, hsa-mir-6884, hsa-mir-6885, hsa-mir-6886, hsa-mir-6887, hsa-mir-6888, hsa-mir-6889, hsa-mir-6890,
hsa-mir-6891, hsa-mir-6892, hsa-mir-6893, hsa-mir-6894, hsa-mir-6895, hsa-mir-7-1, hsa-mir-7-2, hsa-mir-7-3, hsa-mir-708, hsa-mir-7106, hsa-mir-7107, hsa-mir-7108, hsa-mir-7109, hsa-mir-711, hsa-mir-7110, hsa-mir-7111, hsa-mir-7112, hsa-mir-7113, hsa-mir-7114, hsa-mir-7150, hsa-mir-7151, hsa-mir-7152, hsa-mir-7153, hsa-mir-7155, hsa-mir-7156,
hsa-mir-7157, hsa-mir-7158, hsa-mir-7159, hsa-mir-7161, hsa-mir-7162, hsa-mir-718, hsa-mir-744, hsa-mir-7515, hsa-mir-759, hsa-mir-760, hsa-mir-761, hsa-mir-762, hsa-mir-764, hsa-mir-765, hsa-mir-766, hsa-mir-767, hsa-mir-769, hsa-mir-770, hsa-mir-7702, hsa-mir-7703, hsa-mir-7704, hsa-mir-7705, hsa-mir-7706, hsa-mir-7843, hsa-mir-7844,
hsa-mir-7845, hsa-mir-7846, hsa-mir-7847, hsa-mir-7848, hsa-mir-7850, hsa-mir-7851, hsa-mir-7854, hsa-mir-7855, hsa-mir-7856, hsa-mir-7973-2, hsa-mir-7974, hsa-mir-7976, hsa-mir-7977, hsa-mir-7978, hsa-mir-802, hsa-mir-8052, hsa-mir-8053, hsa-mir-8054, hsa-mir-8055, hsa-mir-8057, hsa-mir-8058, hsa-mir-8059, hsa-mir-8063, hsa-mir-8064, hsa-mir-8066,
hsa-mir-8067, hsa-mir-8070, hsa-mir-8072, hsa-mir-8073, hsa-mir-8074, hsa-mir-8075, hsa-mir-8077, hsa-mir-8078, hsa-mir-8082, hsa-mir-8083, hsa-mir-8084, hsa-mir-8085, hsa-mir-8086, hsa-mir-8087, hsa-mir-8089, hsa-mir-8485, hsa-mir-873, hsa-mir-874, hsa-mir-876, hsa-mir-877, hsa-mir-885, hsa-mir-887, hsa-mir-9-1, hsa-mir-9-2, hsa-mir-9-3,
hsa-mir-921, hsa-mir-922, hsa-mir-924, hsa-mir-92a-1, hsa-mir-92a-2, hsa-mir-92b, hsa-mir-93, hsa-mir-933, hsa-mir-934, hsa-mir-935, hsa-mir-936, hsa-mir-937, hsa-mir-938, hsa-mir-939, hsa-mir-940, hsa-mir-941-1, hsa-mir-941-2, hsa-mir-941-3, hsa-mir-941-4, hsa-mir-941-5, hsa-mir-942, hsa-mir-943, hsa-mir-95, hsa-mir-9718, hsa-mir-98,
hsa-mir-9851, hsa-mir-9898, hsa-mir-9899, hsa-mir-9900, hsa-mir-9902-1, hsa-mir-9902-2, hsa-mir-9986, hsa-mir-99a, hsa-mir-99b
